Organism: Homo sapiens
Source: Alliance of Genome Resources disease annotations
Evidence codes: IDA direct assay; IEP expression pattern

Associated genes (3):
- ADAM28 (ADAM metallopeptidase domain 28): marker, IEP PMID:20544843
- KIF5A (kinesin family member 5A): marker, IEP PMID:21231887
- RARB (retinoic acid receptor beta): implicated, IDA PMID:28722770

Disease: asbestos-related lung carcinoma
Identifier: DOID:7596
Parent terms: is a lung carcinoma
